GO term: regulation of hippo signaling
Species: Drosophila melanogaster
Database: Gene Ontology annotations
Description: Any process that modulates the frequency, rate or extent of hippo signaling.
Identifier: GO:0035330
Synonyms: regulation of hippo signaling pathway
Parent terms: is a regulation of intracellular signal transduction
Regulates: regulates hippo signaling
Child terms with annotated genes: negative regulation of hippo signaling (50); positive regulation of hippo signaling (42)
Aspect: biological process
Evidence codes: IBA biological aspect of ancestor; IMP mutant phenotype; NAS non-traceable author statement

Genes annotated directly (13):
- Rae1 (Rae1): involved in, IMP PMID:27494403
- Mer (Merlin): involved in, IBA
- Pp2A-29B (Protein phosphatase 2A at 29B): involved in, NAS PMID:20797625
- kibra (kibra): involved in, IBA
- Cka (Connector of kinase to AP-1): involved in, NAS PMID:20797625
- Slmap (Sarcolemma associated protein): involved in, NAS PMID:20797625
- Fgop2 (Fibroblast growth factor receptor 1 oncogene partner 2): involved in, NAS PMID:20797625
- Mob4 (MOB kinase activator 4): involved in, NAS PMID:20797625
- Ccm3 (Cerebral cavernous malformation 3): involved in, NAS PMID:20797625
- mts (microtubule star): involved in, NAS PMID:20797625
- Strip (Striatin interacting protein): involved in, NAS PMID:20797625
- Naus (Nausicaa): involved in, NAS PMID:20797625
- CG10508 (uncharacterized protein): involved in, IBA

Complexes and other annotated entities (1):
- STRIPAK complex: involved in, NAS PMID:20797625

Further genes annotated to more specific terms (80):
- Sik2 (Salt-inducible kinase 2)
- crb (crumbs)
- msn (misshapen)
- mnb (minibrain)
- pll (pelle)
- lig (lingerer)
- Tao (Tao)
- mir-8 (mir-8 stem loop)
- ex (expanded)
- Mnat9 (microtubule-associated Nat9)
- wrd (well-rounded)
- Mekk1 (Mekk1)
- Cul1 (Cullin 1)
- Rox8 (Rox8)
- Csk (C-terminal Src kinase)
- Arf1 (ADP ribosylation factor 1)
- pod1 (pod1 coronin)
- sti (sticky)
- 14-3-3zeta (14-3-3zeta)
- Akt (Akt kinase)
- TER94 (Transitional endoplasmic reticulum 94)
- Smurf (SMAD specific E3 ubiquitin protein ligase)
- Cul4 (Cullin 4)
- Sik3 (Salt-inducible kinase 3)
- Pax (Paxillin)
- ed (echinoid)
- Pka-C1 (Protein kinase, cAMP-dependent, catalytic subunit 1)
- ci (cubitus interruptus)
- Zyx (Zyxin)
- Schip1 (Schwannomin interacting protein 1)
- Su(dx) (Suppressor of deltex)
- SkpA (SKP1-related A)
- jub (Ajuba LIM protein)
- POSH (Plenty of SH3s)
- Fbxl7 (F-box and leucine-rich repeat protein 7)
- CkIalpha (Casein kinase Ialpha)
- tor (torso)
- Pez (Pez)
- Prp4k (Pre-mRNA processing factor 4 kinase)
- Rassf (Ras association family member)
- Usp7 (Ubiquitin-specific protease 7)
- Patronin (patronin)
- Git (G protein-coupled receptor kinase interacting ArfGAP)
- l(2)gl (lethal (2) giant larvae)
- Leash (leash)
- ds (dachsous)
- Dlg5 (Discs large 5)
- Ptp61F (Protein tyrosine phosphatase 61F)
- dco (discs overgrown)
- 14-3-3epsilon (14-3-3epsilon)
- Hipk (Homeodomain interacting protein kinase)
- aPKC (atypical protein kinase C)
- Herc4 (HECT and RLD domain containing E3 ubiquitin ligase 4)
- hppy (happyhour)
- wdb (widerborst)
- Hsc70-3 (Heat shock protein 70 cognate 3)
- alpha-Spec (alpha Spectrin)
- wap (wings apart)
- par-1 (par-1)
- mir-7 (mir-7 stem loop)
- Cdk7 (Cyclin-dependent kinase 7)
- Dlish (Dachs ligand with SH3s)
- RtGEF (Rho-type guanine nucleotide exchange factor)
- lic (licorne)
- ptc (patched)
- p38b (p38b MAP kinase)
- Strn-Mlck (Stretchin-Mlck)
- pyd (polychaetoid)
- Bruce (BIR repeat containing ubiquitin-conjugating enzyme)
- Vap33 (VAMP-associated protein 33kDa)
- ft (fat)
- DCAF12 (DDB1 and CUL4 associated factor 12)
- Prosap (prosap)
- elgi (early girl)
- dachs (dachs)
- slmb (supernumerary limbs)
- Ack (Activated Cdc42 kinase)
- Src64B (Src oncogene at 64B)
- Rap1 (Rap1 GTPase)
- Tsc1 (Tsc1)
